rRNA processing (GO:0006364)
Homo sapiens, miEAA, GO Annotations indirect mature

microRNAs (853):
hsa-miR-32-5p, hsa-miR-222-3p, hsa-miR-1207-5p, hsa-miR-4510, hsa-miR-6781-3p, hsa-miR-1277-5p, hsa-miR-367-3p, hsa-miR-6771-5p, hsa-miR-665, hsa-miR-1208, hsa-let-7b-3p, hsa-miR-5589-5p, hsa-miR-5011-5p, hsa-miR-3174, hsa-miR-4474-5p, hsa-miR-26b-5p, hsa-miR-578, hsa-miR-93-3p, hsa-miR-4769-5p, hsa-miR-34a-5p, hsa-miR-128-3p, hsa-miR-4646-3p, hsa-miR-2052, hsa-miR-6089, hsa-miR-4269,
hsa-miR-4654, hsa-miR-8072, hsa-miR-378c, hsa-miR-548at-5p, hsa-miR-373-5p, hsa-miR-6130, hsa-miR-6088, hsa-miR-1185-1-3p, hsa-miR-2278, hsa-miR-30a-5p, hsa-miR-548ap-3p, hsa-miR-548aa, hsa-miR-616-5p, hsa-miR-324-5p, hsa-miR-4421, hsa-miR-5092, hsa-miR-4795-3p, hsa-miR-3671, hsa-miR-302c-3p, hsa-miR-1228-5p, hsa-miR-548s, hsa-miR-367-5p, hsa-miR-4470, hsa-miR-27b-3p, hsa-miR-590-3p,
hsa-miR-4477a, hsa-miR-6775-5p, hsa-miR-548h-5p, hsa-miR-450a-5p, hsa-miR-331-3p, hsa-miR-329-3p, hsa-miR-525-5p, hsa-miR-181b-5p, hsa-miR-767-5p, hsa-miR-149-5p, hsa-miR-646, hsa-miR-4797-3p, hsa-miR-4728-5p, hsa-miR-1178-5p, hsa-miR-3934-5p, hsa-miR-548a-5p, hsa-miR-2116-3p, hsa-miR-20a-5p, hsa-miR-8086, hsa-miR-4423-5p, hsa-miR-6879-5p, hsa-miR-3135b, hsa-miR-4765, hsa-miR-3680-3p, hsa-miR-4714-3p,
hsa-miR-7705, hsa-miR-4768-3p, hsa-miR-378a-5p, hsa-miR-6741-3p, hsa-miR-4687-3p, hsa-miR-2116-5p, hsa-miR-7153-5p, hsa-miR-6729-5p, hsa-miR-6765-3p, hsa-miR-4772-3p, hsa-miR-6884-5p, hsa-miR-136-5p, hsa-miR-7843-3p, hsa-miR-9-5p, hsa-miR-4433a-3p, hsa-miR-4263, hsa-miR-7160-3p, hsa-miR-212-5p, hsa-miR-3163, hsa-miR-4486, hsa-miR-7156-3p, hsa-miR-3157-5p, hsa-miR-4279, hsa-miR-6829-3p, hsa-miR-424-5p,
hsa-miR-520b-3p, hsa-miR-3160-3p, hsa-miR-30a-3p, hsa-miR-3158-3p, hsa-miR-4252, hsa-miR-548ab, hsa-miR-5702, hsa-miR-6077, hsa-miR-4786-5p, hsa-miR-5692a, hsa-miR-548j-5p, hsa-miR-3152-3p, hsa-miR-326, hsa-miR-548c-3p, hsa-miR-2276-3p, hsa-miR-1233-3p, hsa-miR-889-3p, hsa-miR-6833-3p, hsa-miR-3198, hsa-miR-548g-3p, hsa-miR-5580-3p, hsa-miR-6514-5p, hsa-miR-3187-3p, hsa-miR-4793-3p, hsa-miR-8081,
hsa-miR-4701-3p, hsa-miR-944, hsa-miR-182-5p, hsa-miR-33a-5p, hsa-miR-548ah-3p, hsa-miR-6165, hsa-miR-6769b-5p, hsa-miR-6504-5p, hsa-miR-4789-5p, hsa-miR-3689a-3p, hsa-miR-548ay-5p, hsa-miR-760, hsa-miR-8079, hsa-miR-4324, hsa-miR-614, hsa-miR-323a-3p, hsa-miR-3622b-3p, hsa-miR-769-3p, hsa-miR-3140-3p, hsa-miR-548a-3p, hsa-miR-6499-3p, hsa-miR-150-5p, hsa-miR-551b-5p, hsa-miR-5690, hsa-miR-520f-3p,
hsa-miR-1303, hsa-miR-4693-5p, hsa-miR-6847-3p, hsa-miR-4635, hsa-miR-6838-5p, hsa-miR-204-5p, hsa-miR-513c-5p, hsa-miR-3190-5p, hsa-miR-548o-5p, hsa-miR-548t-3p, hsa-miR-5787, hsa-miR-7160-5p, hsa-miR-650, hsa-miR-887-5p, hsa-miR-1307-3p, hsa-miR-6772-3p, hsa-miR-640, hsa-miR-6878-3p, hsa-miR-500a-3p, hsa-miR-3126-5p, hsa-miR-2682-3p, hsa-miR-6844, hsa-miR-22-3p, hsa-miR-6831-5p, hsa-miR-196a-3p,
hsa-miR-6791-3p, hsa-miR-4268, hsa-miR-6778-3p, hsa-miR-597-3p, hsa-miR-5584-5p, hsa-miR-4766-5p, hsa-miR-452-5p, hsa-miR-548h-3p, hsa-miR-4451, hsa-miR-155-5p, hsa-miR-6830-5p, hsa-miR-374c-5p, hsa-miR-6822-3p, hsa-miR-5089-5p, hsa-miR-4524b-3p, hsa-miR-6765-5p, hsa-miR-548am-5p, hsa-miR-4698, hsa-miR-548ak, hsa-let-7d-5p, hsa-miR-6834-5p, hsa-miR-6828-5p, hsa-miR-342-3p, hsa-miR-548ar-5p, hsa-miR-92b-3p,
hsa-miR-146a-5p, hsa-miR-10a-5p, hsa-miR-1273h-5p, hsa-miR-676-3p, hsa-miR-3199, hsa-miR-6744-3p, hsa-miR-4650-3p, hsa-miR-149-3p, hsa-miR-6790-3p, hsa-miR-548c-5p, hsa-miR-1281, hsa-miR-935, hsa-miR-3913-5p, hsa-miR-505-3p, hsa-miR-4312, hsa-miR-6776-5p, hsa-miR-130b-5p, hsa-miR-6811-3p, hsa-miR-6809-3p, hsa-miR-4763-5p, hsa-miR-1225-3p, hsa-miR-193b-3p, hsa-miR-8062, hsa-miR-145-3p, hsa-miR-548bb-5p,
hsa-miR-508-5p, hsa-miR-34b-5p, hsa-miR-126-5p, hsa-miR-548i, hsa-miR-6742-3p, hsa-miR-363-3p, hsa-miR-6796-3p, hsa-miR-3119, hsa-let-7f-2-3p, hsa-miR-588, hsa-miR-375-3p, hsa-miR-4753-3p, hsa-miR-548ad-5p, hsa-miR-4433a-5p, hsa-miR-627-5p, hsa-miR-379-5p, hsa-miR-4751, hsa-miR-4528, hsa-miR-323a-5p, hsa-miR-514b-5p, hsa-miR-4481, hsa-miR-6721-5p, hsa-miR-28-5p, hsa-miR-3616-3p, hsa-miR-3611,
hsa-miR-550a-5p, hsa-miR-6872-3p, hsa-miR-6876-5p, hsa-miR-21-5p, hsa-miR-548j-3p, hsa-miR-216a-5p, hsa-miR-1245a, hsa-miR-6894-5p, hsa-miR-139-3p, hsa-miR-606, hsa-miR-603, hsa-miR-7703, hsa-miR-548ar-3p, hsa-miR-4329, hsa-miR-2355-3p, hsa-miR-6780a-5p, hsa-miR-7158-5p, hsa-miR-3929, hsa-miR-148a-3p, hsa-miR-296-3p, hsa-miR-615-3p, hsa-miR-107, hsa-miR-302f, hsa-miR-548ae-3p, hsa-miR-197-3p,
hsa-miR-4733-3p, hsa-miR-1224-5p, hsa-miR-6501-3p, hsa-miR-4694-5p, hsa-miR-490-3p, hsa-miR-2467-3p, hsa-miR-6883-5p, hsa-miR-3916, hsa-miR-194-3p, hsa-miR-4715-3p, hsa-miR-124-3p, hsa-miR-3612, hsa-miR-3200-5p, hsa-miR-4708-5p, hsa-miR-211-5p, hsa-miR-29b-2-5p, hsa-miR-548x-3p, hsa-miR-483-5p, hsa-miR-4437, hsa-miR-766-3p, hsa-miR-4774-5p, hsa-miR-205-3p, hsa-miR-302b-3p, hsa-miR-98-5p, hsa-miR-17-3p,
hsa-miR-214-5p, hsa-miR-378g, hsa-miR-31-5p, hsa-miR-744-3p, hsa-miR-7150, hsa-miR-6875-5p, hsa-miR-4478, hsa-miR-8055, hsa-miR-1260a, hsa-miR-204-3p, hsa-miR-4786-3p, hsa-miR-4731-5p, hsa-miR-15a-5p, hsa-miR-215-5p, hsa-miR-4736, hsa-miR-324-3p, hsa-miR-520d-3p, hsa-let-7f-1-3p, hsa-miR-6513-5p, hsa-miR-6788-5p, hsa-miR-655-3p, hsa-miR-4435, hsa-miR-1278, hsa-miR-3910, hsa-miR-548d-3p,
hsa-miR-4683, hsa-miR-371a-5p, hsa-miR-4494, hsa-miR-607, hsa-miR-30c-2-3p, hsa-miR-6895-3p, hsa-miR-7851-3p, hsa-miR-17-5p, hsa-miR-6806-5p, hsa-miR-892a, hsa-miR-8064, hsa-miR-513a-5p, hsa-miR-4632-5p, hsa-miR-2682-5p, hsa-miR-4794, hsa-miR-7852-3p, hsa-miR-4701-5p, hsa-miR-3529-5p, hsa-miR-877-5p, hsa-miR-4777-3p, hsa-miR-6895-5p, hsa-miR-575, hsa-miR-6832-5p, hsa-miR-142-3p, hsa-miR-4781-5p,
hsa-miR-1301-3p, hsa-miR-6768-3p, hsa-miR-6747-3p, hsa-miR-2681-3p, hsa-miR-1203, hsa-miR-520g-3p, hsa-miR-5698, hsa-miR-302a-3p, hsa-miR-593-3p, hsa-miR-4457, hsa-miR-218-5p, hsa-miR-96-5p, hsa-miR-7843-5p, hsa-miR-557, hsa-miR-221-3p, hsa-miR-3689c, hsa-miR-383-3p, hsa-miR-6736-5p, hsa-miR-8485, hsa-miR-4758-5p, hsa-miR-4264, hsa-miR-92a-3p, hsa-miR-3194-3p, hsa-miR-30b-3p, hsa-miR-122b-5p,
hsa-miR-4490, hsa-miR-4284, hsa-miR-365a-3p, hsa-miR-362-3p, hsa-miR-4505, hsa-miR-7974, hsa-miR-3937, hsa-miR-641, hsa-miR-1238-5p, hsa-miR-5586-3p, hsa-miR-3167, hsa-miR-548as-5p, hsa-miR-520a-5p, hsa-miR-1251-3p, hsa-miR-20b-3p, hsa-miR-6821-3p, hsa-miR-6893-3p, hsa-miR-371b-5p, hsa-miR-339-5p, hsa-miR-4499, hsa-miR-373-3p, hsa-miR-4521, hsa-miR-188-3p, hsa-miR-3622a-3p, hsa-miR-648,
hsa-miR-5582-5p, hsa-miR-4755-3p, hsa-miR-5003-3p, hsa-miR-5694, hsa-miR-548au-5p, hsa-miR-661, hsa-miR-4488, hsa-miR-3689d, hsa-miR-6501-5p, hsa-miR-548f-3p, hsa-miR-4529-5p, hsa-miR-425-5p, hsa-miR-520h, hsa-miR-451b, hsa-miR-5090, hsa-miR-550b-2-5p, hsa-miR-6804-5p, hsa-miR-559, hsa-miR-3677-5p, hsa-miR-466, hsa-miR-3173-3p, hsa-miR-4480, hsa-miR-455-3p, hsa-miR-660-3p, hsa-miR-1234-3p,
hsa-miR-3192-5p, hsa-miR-103a-3p, hsa-miR-7106-5p, hsa-miR-6755-3p, hsa-miR-302e, hsa-miR-505-5p, hsa-miR-6086, hsa-miR-129-5p, hsa-miR-2392, hsa-miR-1976, hsa-miR-4645-3p, hsa-miR-3187-5p, hsa-miR-544b, hsa-miR-4770, hsa-miR-802, hsa-miR-3156-3p, hsa-miR-27a-3p, hsa-miR-4318, hsa-miR-5196-5p, hsa-miR-30d-5p, hsa-miR-3941, hsa-miR-4638-5p, hsa-miR-5001-3p, hsa-miR-558, hsa-miR-4253,
hsa-miR-2355-5p, hsa-miR-370-3p, hsa-miR-24-3p, hsa-miR-449c-5p, hsa-miR-132-3p, hsa-miR-3691-3p, hsa-miR-145-5p, hsa-miR-548w, hsa-miR-4747-5p, hsa-miR-4317, hsa-miR-3064-5p, hsa-miR-4328, hsa-miR-4533, hsa-miR-92a-2-5p, hsa-miR-374b-3p, hsa-miR-520c-3p, hsa-miR-3689b-3p, hsa-miR-7853-5p, hsa-miR-6888-5p, hsa-miR-941, hsa-miR-3945, hsa-miR-937-5p, hsa-miR-4309, hsa-miR-3613-3p, hsa-miR-216b-5p,
hsa-miR-6853-3p, hsa-miR-3190-3p, hsa-miR-4311, hsa-miR-450a-1-3p, hsa-miR-4668-5p, hsa-miR-498-5p, hsa-miR-550a-3-5p, hsa-miR-6735-5p, hsa-miR-1262, hsa-miR-6727-3p, hsa-let-7a-3p, hsa-miR-190a-3p, hsa-miR-1297, hsa-miR-6859-5p, hsa-miR-4684-5p, hsa-miR-4677-5p, hsa-miR-6785-5p, hsa-miR-6758-3p, hsa-miR-3177-3p, hsa-miR-1229-3p, hsa-miR-1224-3p, hsa-miR-181a-5p, hsa-miR-6767-3p, hsa-miR-519e-5p, hsa-miR-5193,
hsa-miR-564, hsa-miR-100-5p, hsa-miR-4757-5p, hsa-miR-483-3p, hsa-miR-302d-3p, hsa-miR-1304-5p, hsa-miR-382-5p, hsa-miR-3065-3p, hsa-miR-3617-5p, hsa-miR-361-5p, hsa-miR-744-5p, hsa-miR-152-5p, hsa-miR-1185-2-3p, hsa-miR-369-3p, hsa-miR-22-5p, hsa-miR-18a-3p, hsa-miR-4690-5p, hsa-miR-450b-5p, hsa-miR-4438, hsa-miR-659-3p, hsa-miR-1285-3p, hsa-miR-4676-5p, hsa-miR-98-3p, hsa-miR-512-3p, hsa-miR-4430,
hsa-miR-5189-5p, hsa-miR-377-3p, hsa-miR-381-3p, hsa-miR-6512-3p, hsa-miR-186-3p, hsa-miR-548bb-3p, hsa-miR-8052, hsa-miR-499b-5p, hsa-miR-6131, hsa-miR-548ae-5p, hsa-miR-8083, hsa-miR-6848-5p, hsa-miR-6720-5p, hsa-miR-6722-5p, hsa-miR-5008-5p, hsa-miR-340-5p, hsa-miR-6890-3p, hsa-miR-4646-5p, hsa-miR-34b-3p, hsa-miR-6769a-5p, hsa-miR-7847-3p, hsa-miR-1972, hsa-miR-3117-5p, hsa-miR-6860, hsa-miR-4649-3p,
hsa-miR-221-5p, hsa-miR-940, hsa-miR-6511a-5p, hsa-miR-5195-3p, hsa-miR-612, hsa-let-7b-5p, hsa-miR-5687, hsa-let-7a-5p, hsa-miR-548an, hsa-let-7c-5p, hsa-miR-4484, hsa-miR-6128, hsa-miR-708-5p, hsa-miR-764, hsa-miR-7113-3p, hsa-miR-6070, hsa-miR-7977, hsa-miR-5196-3p, hsa-miR-6764-5p, hsa-miR-3960, hsa-miR-4804-3p, hsa-miR-6787-3p, hsa-miR-302a-5p, hsa-miR-876-5p, hsa-miR-501-5p,
hsa-miR-4534, hsa-miR-125b-2-3p, hsa-miR-4730, hsa-miR-1257, hsa-miR-193a-5p, hsa-miR-6715b-5p, hsa-miR-5088-3p, hsa-miR-3674, hsa-miR-6779-5p, hsa-miR-652-3p, hsa-miR-1206, hsa-miR-423-3p, hsa-miR-664a-5p, hsa-miR-20b-5p, hsa-miR-193b-5p, hsa-miR-548aq-5p, hsa-miR-1289, hsa-miR-6081, hsa-miR-4487, hsa-miR-5004-5p, hsa-miR-504-3p, hsa-miR-6504-3p, hsa-miR-3146, hsa-miR-609, hsa-miR-4286,
hsa-miR-6801-5p, hsa-miR-7107-5p, hsa-miR-4697-5p, hsa-miR-6127, hsa-miR-507, hsa-miR-1180-3p, hsa-miR-143-3p, hsa-miR-33b-5p, hsa-miR-548d-5p, hsa-let-7e-5p, hsa-miR-146b-5p, hsa-miR-3122, hsa-miR-335-5p, hsa-miR-624-5p, hsa-miR-16-5p, hsa-miR-378a-3p, hsa-miR-4310, hsa-miR-636, hsa-miR-6771-3p, hsa-miR-4320, hsa-miR-372-5p, hsa-miR-192-5p, hsa-miR-182-3p, hsa-miR-1276, hsa-miR-5004-3p,
hsa-miR-6516-5p, hsa-miR-6133, hsa-miR-4485-5p, hsa-miR-25-5p, hsa-miR-6869-5p, hsa-miR-5047, hsa-miR-520e-3p, hsa-miR-6894-3p, hsa-miR-6858-3p, hsa-miR-3145-3p, hsa-miR-7157-5p, hsa-miR-542-3p, hsa-miR-365a-5p, hsa-miR-10b-5p, hsa-miR-6850-3p, hsa-miR-2114-5p, hsa-miR-5693, hsa-miR-6732-3p, hsa-miR-206, hsa-miR-7-5p, hsa-miR-1298-5p, hsa-miR-25-3p, hsa-miR-548ap-5p, hsa-miR-502-3p, hsa-miR-8069,
hsa-miR-1910-3p, hsa-miR-6799-5p, hsa-miR-4282, hsa-miR-33a-3p, hsa-miR-1827, hsa-miR-654-5p, hsa-miR-6134, hsa-miR-219b-3p, hsa-miR-93-5p, hsa-miR-495-5p, hsa-miR-544a, hsa-miR-5699-3p, hsa-miR-4294, hsa-miR-520a-3p, hsa-miR-1247-5p, hsa-miR-4301, hsa-miR-411-5p, hsa-miR-6746-5p, hsa-miR-759, hsa-miR-3622a-5p, hsa-miR-4796-3p, hsa-miR-127-5p, hsa-miR-4473, hsa-miR-6826-5p, hsa-miR-485-5p,
hsa-miR-4722-3p, hsa-miR-6500-3p, hsa-miR-3178, hsa-miR-6513-3p, hsa-miR-452-3p, hsa-miR-6129, hsa-miR-143-5p, hsa-miR-6846-5p, hsa-miR-6836-3p, hsa-miR-1226-5p, hsa-miR-8057, hsa-miR-5588-3p, hsa-miR-4476, hsa-miR-6849-3p, hsa-miR-4763-3p, hsa-miR-4479, hsa-miR-106a-5p, hsa-miR-766-5p, hsa-miR-23b-3p, hsa-miR-365b-5p, hsa-miR-6818-3p, hsa-miR-624-3p, hsa-miR-4789-3p, hsa-miR-513b-5p, hsa-miR-150-3p,
hsa-miR-519d-3p, hsa-miR-892c-3p, hsa-miR-26a-5p, hsa-miR-4781-3p, hsa-miR-8073, hsa-miR-4649-5p, hsa-miR-140-3p, hsa-miR-644a, hsa-miR-3926, hsa-miR-1915-3p, hsa-miR-548ac, hsa-miR-4443, hsa-miR-591, hsa-miR-1237-5p, hsa-miR-4433b-5p, hsa-miR-3692-5p, hsa-miR-4664-3p, hsa-miR-328-3p, hsa-miR-372-3p, hsa-miR-18a-5p, hsa-miR-218-1-3p, hsa-miR-4676-3p, hsa-miR-6506-5p, hsa-miR-4695-3p, hsa-miR-4793-5p,
hsa-miR-4726-3p, hsa-miR-6891-5p, hsa-miR-548az-3p, hsa-miR-125a-5p, hsa-miR-7151-3p, hsa-miR-216a-3p, hsa-miR-890, hsa-miR-125a-3p, hsa-miR-939-3p, hsa-miR-6882-5p, hsa-miR-4524a-5p, hsa-miR-4448, hsa-miR-1200, hsa-miR-3188, hsa-miR-195-5p, hsa-miR-6840-3p, hsa-miR-106b-5p, hsa-miR-1288-5p, hsa-miR-5582-3p, hsa-miR-3927-3p, hsa-miR-4779, hsa-miR-6502-3p, hsa-miR-320a-3p, hsa-miR-3681-3p, hsa-miR-3125,
hsa-miR-1227-3p, hsa-miR-4537, hsa-miR-3663-5p, hsa-miR-6510-5p, hsa-miR-99a-5p, hsa-miR-3180-5p, hsa-miR-4797-5p, hsa-miR-613, hsa-miR-4674, hsa-miR-4720-3p, hsa-miR-125b-5p, hsa-miR-552-3p, hsa-miR-4468, hsa-miR-6124, hsa-miR-138-5p, hsa-miR-4257, hsa-miR-105-5p, hsa-miR-548z, hsa-miR-1-3p, hsa-miR-548aj-3p, hsa-miR-3074-3p, hsa-miR-548e-3p, hsa-miR-4327, hsa-miR-5006-5p, hsa-miR-4771,
hsa-miR-6752-3p, hsa-miR-4768-5p, hsa-miR-3139, hsa-miR-4766-3p, hsa-miR-876-3p, hsa-miR-891a-3p, hsa-miR-4668-3p, hsa-miR-122-5p, hsa-miR-423-5p, hsa-miR-541-5p, hsa-miR-526b-3p, hsa-miR-6851-5p, hsa-miR-500b-3p, hsa-miR-300, hsa-miR-4643, hsa-miR-3159, hsa-miR-769-5p, hsa-miR-4725-5p, hsa-miR-1260b, hsa-miR-30c-5p, hsa-miR-6720-3p, hsa-miR-6789-3p, hsa-miR-4274, hsa-miR-4504, hsa-miR-3529-3p,
hsa-miR-186-5p, hsa-miR-3622b-5p, hsa-miR-6893-5p, hsa-miR-1271-3p, hsa-miR-484, hsa-miR-3652, hsa-miR-619-5p, hsa-miR-15b-5p, hsa-miR-1304-3p, hsa-miR-541-3p, hsa-miR-6808-5p, hsa-miR-103b, hsa-miR-4795-5p, hsa-miR-1271-5p, hsa-miR-377-5p, hsa-miR-4428, hsa-miR-30e-5p, hsa-miR-4524b-5p, hsa-miR-4666a-3p, hsa-miR-548aq-3p, hsa-miR-338-3p, hsa-miR-6807-5p, hsa-miR-30c-1-3p, hsa-miR-6749-3p, hsa-miR-4290,
hsa-miR-4745-5p, hsa-miR-6514-3p, hsa-miR-874-5p, hsa-miR-29c-5p, hsa-miR-515-5p, hsa-miR-16-1-3p, hsa-miR-3614-5p, hsa-miR-4465, hsa-miR-1296-5p, hsa-miR-4436b-3p, hsa-miR-3973, hsa-miR-6862-5p, hsa-miR-10b-3p, hsa-miR-1226-3p, hsa-miR-497-5p, hsa-miR-4722-5p, hsa-miR-6734-5p, hsa-miR-27a-5p, hsa-miR-8082, hsa-miR-548b-5p, hsa-miR-548y, hsa-miR-532-3p, hsa-miR-409-3p, hsa-miR-6880-5p, hsa-miR-6515-5p,
hsa-miR-548am-3p, hsa-miR-422a, hsa-miR-1264
